GO term: long-chain fatty acid import into cell
Species: Candida tropicalis MYA-3404
Database: Gene Ontology annotations
Description: The directed movement of a long-chain fatty acid from outside of a cell into a cell. This may occur via transport across the plasma membrane or via endocytosis. A long-chain fatty acid has an aliphatic tail containing 13 to 22 carbons.
Identifier: GO:0044539
Synonyms: long-chain fatty acid uptake
Parent terms: is a long-chain fatty acid transport; is a import into cell; is a lipid import into cell
Aspect: biological process
Evidence codes: IEA electronic annotation

Genes annotated directly (1):
- FAA4 (long-chain fatty acid-CoA ligase): acts upstream of or within, IEA
